Pathway: HDR through Homologous Recombination (HRR)
Species: Rattus norvegicus
Database: Reactome, Enrichment Map gene sets
Identifier: R-RNO-5685942.1
Note: members projected from human orthologs

Genes (57):
Eme2, Polk, Rpa2, Spidr, Brca2, Slx4, Xrcc3, Ubc, Rad50, Firrm, Blm, Brip1, Rad51c, Pole4, Rmi2, Rfc5, Rfc4, Ubbl1, Rad51b, Pole3, Rfc2, Pole2, Eme1, Bard1, Brca1,
Polh, Rmi1, Rpa1, Kat5, Gen1, Nbn, Slx1b, Wrn, Xrcc2, Ubb, Rps27a, Fignl1, Chek1, Mus81, Palb2, Top3a, Rbbp8, Pold1, Pcna, Atm, Pole, Exo1, Rad51ap1, Rfc1, Dna2,
Mre11, Pold2, Rpa3, Rad51, Pold3, Pold4, Rfc3
